GO term: fatty-acyl-CoA transport
Species: Homo sapiens
Database: Gene Ontology annotations
Description: The directed movement of fatty acyl coenzyme A into, out of or within a cell, or between cells, by means of some agent such as a transporter or pore. Fatty acyl coenzyme A is an acyl group linked to 3'-phosphoadenosine-(5')diphospho(4')pantatheine (coenzyme A).
Identifier: GO:0015916
Synonyms: fatty acyl CoA transport; fatty acyl coenzyme A transport; fatty acyl-CoA transport
Parent terms: is a organophosphate ester transport; is a nucleobase-containing compound transport; is a thioester transport
Child terms with annotated genes: acetyl-CoA transport (2)
Aspect: biological process
Evidence codes: IEA electronic annotation

Genes annotated directly (1):
- ABCD1 (ATP binding cassette subfamily D member 1): involved in, IEA

Further genes annotated to more specific terms (2):
- SLC25A47 (solute carrier family 25 member 47)
- SLC33A1 (solute carrier family 33 member 1)
